Gene list: TG(24:0/20:4(5Z,8Z,11Z,14Z)/20:4(5Z,8Z,11Z,14Z))
Species: Homo sapiens
Database: Harmonizome dataset HMDB Metabolites of Enzymes
Link: http://www.hmdb.ca/metabolites/HMDB47474
Set type: metabolite
Association: protein-metabolite associations by manual literature curation
Measurement: association by literature curation

Genes (34):
- CETP (cholesteryl ester transfer protein)
- CPT1B (carnitine palmitoyltransferase 1B)
- APOC3 (apolipoprotein C3)
- CEL (carboxyl ester lipase)
- PNLIPRP1 (pancreatic lipase related protein 1)
- PNPLA3 (patatin like domain 3, 1-acylglycerol-3-phosphate O-acyltransferase)
- DGAT1 (diacylglycerol O-acyltransferase 1)
- P4HB (prolyl 4-hydroxylase subunit beta)
- CD36 (CD36 molecule (CD36 blood group))
- LIPC (lipase C, hepatic type)
- CES1 (carboxylesterase 1)
- MOGAT3 (monoacylglycerol O-acyltransferase 3)
- LIPF (lipase F, gastric type)
- APOA1 (apolipoprotein A1)
- MTTP (microsomal triglyceride transfer protein)
- MGLL (monoglyceride lipase)
- MOGAT1 (monoacylglycerol O-acyltransferase 1)
- LIPE (lipase E, hormone sensitive type)
- APOE (apolipoprotein E)
- DGAT2 (diacylglycerol O-acyltransferase 2)
- PLB1 (phospholipase B1)
- PNLIP (pancreatic lipase)
- APOA5 (apolipoprotein A5)
- SLC27A1 (solute carrier family 27 member 1)
- APOA4 (apolipoprotein A4)
- APOB (apolipoprotein B)
- PNLIPRP2 (pancreatic lipase related protein 2 (gene/pseudogene))
- CPT1A (carnitine palmitoyltransferase 1A)
- PNPLA4 (patatin like domain 4, phospholipase and triacylglycerol lipase)
- LIPA (lipase A, lysosomal acid type)
- LIPG (lipase G, endothelial type)
- MOGAT2 (monoacylglycerol O-acyltransferase 2)
- CPT2 (carnitine palmitoyltransferase 2)
- LPL (lipoprotein lipase)
